Relations of Homo sapiens TNRC6B in curated interaction databases, through Pathway Commons

TNRC6B interacts with AAR2 (BioGRID) [PMID 28515276]; ACTR3 (BioGRID) [PMID 34079125]; AFDN (BioGRID) [PMID 34079125]; AGO1 (IntAct/DIP/BioGRID) [PMID 17891150, 19383768, 19470757, 24043833, 24778252, 29395067 and 1 more]; AGO2 (IntAct/DIP/BioGRID) [PMID 17891150, 17932509, 19383768, 19470757, 19716330, 19838187 and 5 more]; AGO3 (IntAct/BioGRID) [PMID 19167051, 19383768, 19470757, 24043833, 24778252, 26496610 and 1 more]; AGO4 (IntAct/BioGRID) [PMID 19167051, 19383768, 19470757, 29395067]; AHCY (IntAct) [PMID 28877994]; ALG13 (BioGRID) [PMID 29395067]; ALMS1 (BioGRID) [PMID 29395067]; AMOT (BioGRID) [PMID 34079125]; ANKHD1 (BioGRID) [PMID 29395067]; ANKRD17 (BioGRID) [PMID 29395067]; ANKRD52 (BioGRID) [PMID 29395067]; AP2A1 (BioGRID) [PMID 29395067]; AP2B1 (BioGRID) [PMID 29395067, 34079125]; AP2M1 (BioGRID) [PMID 29395067]; APBA3 (BioGRID) [PMID 24778252]; APOBEC3B (BioGRID) [PMID 34004371]; ARHGAP18 (BioGRID) [PMID 35271311]; ARIH2 (BioGRID) [PMID 31253590]; ARL16 (BioGRID) [PMID 35844135]; ARMC5 (BioGRID) [PMID 35687106]; ASXL2 (BioGRID) [PMID 26496610]; ATXN2 (BioGRID) [PMID 29395067].
TNRC6B interacts with AURKA (BioGRID) [PMID 32989298]; B9D2 (IntAct/BioGRID) [PMID 26638075]; BICD1 (BioGRID) [PMID 28718761]; BMI1 (BioGRID) [PMID 24457600]; BRCA1 (BioGRID) [PMID 26831064]; BTG3 (BioGRID) [PMID 29395067]; BTRC (BioGRID) [PMID 25900982]; C10orf88 (BioGRID) [PMID 29395067]; CAND1 (IntAct/BioGRID) [PMID 21145461]; CAPRIN1 (BioGRID) [PMID 29395067]; CAPZB (BioGRID) [PMID 35271311]; CARM1 (BioGRID) [PMID 24778252]; CCNF (BioGRID) [PMID 36114006]; CELF1 (BioGRID) [PMID 29395067]; CENPJ (IntAct/BioGRID) [PMID 26638075, 29395067]; CEP104 (IntAct/BioGRID) [PMID 26638075]; CEP120 (IntAct/BioGRID) [PMID 26638075]; CEP128 (IntAct/BioGRID) [PMID 26638075]; CEP131 (BioGRID) [PMID 29395067]; CEP135 (IntAct/BioGRID) [PMID 26638075, 29395067, 34079125]; CEP152 (IntAct/BioGRID) [PMID 26638075, 29395067]; CEP192 (BioGRID) [PMID 29395067]; CEP44 (IntAct/BioGRID) [PMID 26638075]; CEP55 (BioGRID) [PMID 29395067]; CEP63 (IntAct/BioGRID) [PMID 26638075, 29395067].
TNRC6B interacts with CEP85 (BioGRID) [PMID 29395067]; CEP97 (IntAct/BioGRID) [PMID 26638075]; CFTR (IntAct/BioGRID) [PMID 26618866, 36012204]; CHEK1 (BioGRID) [PMID 24778252]; CIAO1 (BioGRID) [PMID 29395067]; CLTA (BioGRID) [PMID 34079125]; CLTB (BioGRID) [PMID 34079125]; CLTC (IntAct/BioGRID) [PMID 26496610]; CNOT1 (IntAct/BioGRID) [PMID 21981923, 29395067]; CNOT10 (BioGRID) [PMID 29395067]; CNOT11 (BioGRID) [PMID 29395067]; CNOT2 (IntAct/BioGRID) [PMID 21981923, 29395067]; CNOT3 (BioGRID) [PMID 21981923, 29395067]; CNOT4 (BioGRID) [PMID 29395067]; CNOT6 (IntAct/BioGRID) [PMID 21981923, 29395067]; CNOT6L (IntAct/BioGRID) [PMID 21981923, 29395067]; CNOT7 (IntAct/BioGRID) [PMID 21981923, 29395067]; CNOT8 (IntAct/BioGRID) [PMID 21981923, 29395067]; CNOT9 (BioGRID) [PMID 29395067]; CNTRL (IntAct/BioGRID) [PMID 26638075]; CNTROB (IntAct/BioGRID) [PMID 26638075, 29395067]; COPS5 (IntAct/BioGRID) [PMID 21145461]; CPEB1 (IntAct/BioGRID) [PMID 35140242]; CPEB4 (BioGRID) [PMID 29395067]; CSAG1 (IntAct) [PMID 32761762].
TNRC6B interacts with CSAG2 (IntAct) [PMID 32761762]; CSAG3 (IntAct) [PMID 32761762]; CSDE1 (BioGRID) [PMID 29395067]; CSK (BioGRID) [PMID 24778252]; CTIF (BioGRID) [PMID 29395067]; CTNNB1 (IntAct) [PMID 20195357]; CTTN (IntAct) [PMID 28877994]; CUL1 (IntAct/BioGRID) [PMID 21145461]; CUL2 (IntAct/BioGRID) [PMID 21145461]; CUL3 (IntAct/BioGRID) [PMID 21145461]; CYLD (BioGRID) [PMID 29395067, 31762063]; CZIB (BioGRID) [PMID 35271311]; DAZL (BioGRID) [PMID 29395067]; DCAF4 (BioGRID) [PMID 37689310]; DCP1A (BioGRID) [PMID 29395067]; DCP1B (BioGRID) [PMID 29395067, 35271311]; DCUN1D1 (IntAct/BioGRID) [PMID 21145461]; DDX6 (BioGRID) [PMID 29395067]; DICER1 (IntAct) [PMID 21858095]; DNMBP (BioGRID) [PMID 29395067]; DSP (BioGRID) [PMID 29395067]; ECT2 (BioGRID) [PMID 31586073]; EDRF1 (BioGRID) [PMID 29395067]; EEF1D (BioGRID) [PMID 33029523]; EIF4E2 (BioGRID) [PMID 29395067].
TNRC6B interacts with EIF4ENIF1 (BioGRID) [PMID 29395067]; ENTR1 (BioGRID) [PMID 29395067]; ESR1 (IntAct/BioGRID) [PMID 31527615]; ETV6 (IntAct/BioGRID) [PMID 35140242]; FAM120C (BioGRID) [PMID 29395067]; FAM184A (BioGRID) [PMID 29395067]; FAM193A (BioGRID) [PMID 29395067]; FAN1 (BioGRID) [PMID 25659891]; FBF1 (IntAct/BioGRID) [PMID 26638075]; FBRS (BioGRID) [PMID 24778252]; FLAD1 (BioGRID) [PMID 24778252]; FMR1 (BioGRID) [PMID 29395067]; FUBP3 (BioGRID) [PMID 29395067]; FXR1 (BioGRID) [PMID 29395067]; FXR2 (BioGRID) [PMID 29395067]; FZR1 (BioGRID) [PMID 33306668]; G3BP1 (BioGRID) [PMID 26777405, 29395067]; GABARAP (IntAct) [PMID 20562859]; GABARAPL1 (IntAct) [PMID 20562859]; GABARAPL2 (IntAct) [PMID 20562859]; GARRE1 (BioGRID) [PMID 29395067]; GARS1 (BioGRID) [PMID 24778252]; GIGYF1 (BioGRID) [PMID 29395067]; GIGYF2 (BioGRID) [PMID 20696395, 29395067]; GLI2 (IntAct/BioGRID) [PMID 35140242].
TNRC6B interacts with GLI3 (IntAct/BioGRID) [PMID 35140242]; GMPS (BioGRID) [PMID 24778252]; GPBP1 (BioGRID) [PMID 29395067]; GPBP1L1 (BioGRID) [PMID 29395067]; GSK3A (BioGRID) [PMID 36779422]; GSK3B (BioGRID) [PMID 36779422]; GTSE1 (IntAct/BioGRID) [PMID 26496610]; HDAC1 (BioGRID) [PMID 34709266]; HDLBP (BioGRID) [PMID 36244648]; HELZ (BioGRID) [PMID 29395067]; HIF1AN (IntAct/BioGRID) [PMID 26972000]; HNRNPL (BioGRID) [PMID 28611215]; IGF2BP2 (BioGRID) [PMID 29395067]; IKBKG (IntAct/BioGRID) [PMID 30561431]; IQCC (BioGRID) [PMID 29395067]; ITSN2 (BioGRID) [PMID 29395067]; KANK2 (BioGRID) [PMID 29395067]; KAT6A (IntAct/BioGRID) [PMID 26496610]; KCNK3 (IntAct) [PMID 36012204]; KDM1A (BioGRID) [PMID 34709266]; KIF14 (BioGRID) [PMID 31586073]; KIF20A (BioGRID) [PMID 31586073]; KIZ (BioGRID) [PMID 29395067]; KLHL15 (BioGRID) [PMID 29395067]; KRT19 (BioGRID) [PMID 34079125].
TNRC6B interacts with KRT8 (BioGRID) [PMID 34079125]; LATS1 (BioGRID) [PMID 34079125]; LATS2 (BioGRID) [PMID 24255178]; LSM14A (BioGRID) [PMID 29395067]; LZTS2 (BioGRID) [PMID 29395067]; MAGED1 (BioGRID) [PMID 29395067]; MAP1LC3A (IntAct) [PMID 20562859]; MAP1LC3B (IntAct) [PMID 20562859]; MAPT (IntAct) [PMID 35063084]; MARF1 (BioGRID) [PMID 29395067]; MED23 (IntAct/BioGRID) [PMID 25281560]; MED4 (IntAct/BioGRID) [PMID 25281560]; MEX3B (BioGRID) [PMID 29395067]; MIB1 (BioGRID) [PMID 31462741]; MIF (BioGRID) [PMID 35271311]; MKRN1 (BioGRID) [PMID 31640799]; MKRN2 (BioGRID) [PMID 29395067]; MKS1 (IntAct/BioGRID) [PMID 26638075]; MMS19 (BioGRID) [PMID 29395067]; MOV10 (BioGRID) [PMID 29395067]; MPHOSPH9 (BioGRID) [PMID 29395067]; MUSK (IntAct/BioGRID) [PMID 35384245]; MYC (BioGRID) [PMID 35013218]; MYCN (BioGRID) [PMID 35013218]; N4BP2 (BioGRID) [PMID 29395067].
TNRC6B interacts with NAA40 (BioGRID) [PMID 33916271]; NAPA (IntAct) [PMID 28877994]; NAPG (IntAct) [PMID 28877994]; NEDD8 (IntAct/BioGRID) [PMID 21145461]; NFKB1 (IntAct) [PMID 20195357]; NIN (IntAct/BioGRID) [PMID 26638075, 28718761, 29395067]; NINL (IntAct/BioGRID) [PMID 26638075, 28718761]; NME7 (BioGRID) [PMID 29395067]; NPHP1 (IntAct/BioGRID) [PMID 26638075]; NR4A1 (BioGRID) [PMID 33087562]; NUP155 (BioGRID) [PMID 24778252, 34079125]; NUP35 (BioGRID) [PMID 32344865]; NUP43 (BioGRID) [PMID 26912792]; NXF1 (BioGRID) [PMID 22658674]; OBI1 (BioGRID) [PMID 29395067]; ODF2 (IntAct/BioGRID) [PMID 26638075]; OFD1 (IntAct/BioGRID) [PMID 26638075, 29395067]; OTUD1 (BioGRID) [PMID 36357400]; OTUD4 (BioGRID) [PMID 29395067]; PABPC1 (IntAct/BioGRID) [PMID 21063388, 21981923, 29395067]; PAIP1 (BioGRID) [PMID 29395067]; PAN2 (BioGRID) [PMID 29395067]; PAN3 (IntAct/BioGRID) [PMID 21981923, 29395067]; PATL1 (BioGRID) [PMID 29395067]; PCBP1 (BioGRID) [PMID 27684187].
TNRC6B interacts with PFAS (BioGRID) [PMID 24778252]; PHB1 (BioGRID) [PMID 27025967]; PHF21A (BioGRID) [PMID 34709266]; PHGDH (IntAct) [PMID 28877994]; PHIP (BioGRID) [PMID 31753913]; PIBF1 (BioGRID) [PMID 29395067]; PIH1D1 (BioGRID) [PMID 28515276]; PLEKHA7 (IntAct) [PMID 28877994]; PML (BioGRID) [PMID 34795231]; PRRC2A (BioGRID) [PMID 29395067]; PRRC2B (BioGRID) [PMID 29395067]; PTPN23 (BioGRID) [PMID 34761192]; PUM1 (BioGRID) [PMID 29395067]; PUM2 (BioGRID) [PMID 29395067]; PXN (BioGRID) [PMID 34079125]; R3HDM2 (BioGRID) [PMID 29395067]; RAF1 (IntAct/BioGRID) [PMID 36244648, 37045861]; RB1CC1 (BioGRID) [PMID 34226595]; RBM47 (BioGRID) [PMID 29395067]; RBMS1 (BioGRID) [PMID 29395067]; RC3H1 (BioGRID) [PMID 29395067]; RC3H2 (BioGRID) [PMID 29395067, 30209976]; RCOR1 (BioGRID) [PMID 34709266]; RNASEH2B (IntAct/BioGRID) [PMID 26496610]; RNF113A (BioGRID) [PMID 35819319].
TNRC6B interacts with RNF214 (BioGRID) [PMID 29395067]; RNF43 (BioGRID) [PMID 34702444]; RPGRIP1 (IntAct/BioGRID) [PMID 26638075]; RPGRIP1L (IntAct/BioGRID) [PMID 26638075, 29395067]; RPN1 (IntAct) [PMID 28877994]; RPRD1B (IntAct) [PMID 28877994]; RPS20 (BioGRID) [PMID 34079125]; RPSA (IntAct) [PMID 28877994]; RRBP1 (IntAct) [PMID 28877994]; RSPRY1 (IntAct) [PMID 28877994]; SAFB (IntAct) [PMID 28877994]; SAMD4A (IntAct) [PMID 36931259]; SAMD4B (BioGRID) [PMID 29395067]; SASS6 (IntAct/BioGRID) [PMID 26638075, 34079125]; SAV1 (IntAct/BioGRID) [PMID 24255178]; SCLT1 (IntAct/BioGRID) [PMID 26638075, 29395067]; SDC4 (IntAct) [PMID 28877994]; SEC13 (IntAct) [PMID 28877994]; SEC16A (BioGRID) [PMID 29395067]; SEC23A (IntAct) [PMID 28877994]; SEC23B (IntAct/BioGRID) [PMID 28877994, 29395067]; SEC24A (BioGRID) [PMID 29395067]; SEC24B (BioGRID) [PMID 29395067]; SEC24C (IntAct) [PMID 28877994]; SEH1L (IntAct) [PMID 28877994].
TNRC6B interacts with SEMA7A (IntAct) [PMID 28877994]; SEPHS1 (IntAct) [PMID 28877994]; SEPTIN2 (IntAct) [PMID 28877994]; SEPTIN7 (IntAct) [PMID 28877994]; SERBP1 (BioGRID) [PMID 34079125]; SERPINH1 (IntAct) [PMID 28877994]; SET (IntAct) [PMID 28877994]; SETD1A (IntAct) [PMID 28877994]; SF1 (IntAct) [PMID 28877994]; SFPQ (IntAct) [PMID 28877994]; SGF29 (IntAct) [PMID 28877994]; SGTA (IntAct) [PMID 28877994]; SH3GL1 (IntAct) [PMID 28877994]; SH3KBP1 (IntAct) [PMID 28877994]; SHKBP1 (IntAct) [PMID 28877994]; SIPA1L3 (IntAct) [PMID 28877994]; SLBP (IntAct) [PMID 28877994]; SLC16A11 (IntAct) [PMID 28666119]; SMAD2 (IntAct) [PMID 20195357]; SMAP2 (BioGRID) [PMID 29395067]; SMG5 (BioGRID) [PMID 29395067]; SMG7 (BioGRID) [PMID 29395067]; SMN1 (IntAct) [PMID 28877994]; SMN2 (IntAct) [PMID 28877994]; SMTN (IntAct) [PMID 28877994].
TNRC6B interacts with SNRNP70 (IntAct) [PMID 28877994]; SNW1 (IntAct) [PMID 28877994]; SNX27 (BioGRID) [PMID 34315543]; SNX9 (IntAct) [PMID 28877994]; SORBS1 (IntAct) [PMID 28877994]; SORBS2 (IntAct) [PMID 28877994]; SPAG5 (BioGRID) [PMID 29395067]; SPATA2 (BioGRID) [PMID 29395067]; SPINT1 (IntAct) [PMID 28877994]; SPTAN1 (IntAct) [PMID 28877994]; SPTBN1 (IntAct) [PMID 28877994]; SQSTM1 (IntAct/BioGRID) [PMID 28877994, 34079125]; SRC (IntAct) [PMID 28877994]; SRRM2 (IntAct) [PMID 28877994]; SRRT (IntAct) [PMID 28877994]; SSR1 (IntAct) [PMID 28877994]; SSX2IP (IntAct/BioGRID) [PMID 26638075]; STAU1 (BioGRID) [PMID 36232890]; STIL (IntAct/BioGRID) [PMID 26638075, 34079125]; STOML2 (IntAct) [PMID 28877994]; STON2 (IntAct) [PMID 28877994]; SYNE3 (BioGRID) [PMID 34079125]; TBK1 (BioGRID) [PMID 29395067]; TBKBP1 (BioGRID) [PMID 29395067]; TCHP (BioGRID) [PMID 29395067].
TNRC6B interacts with TDRD3 (BioGRID) [PMID 29395067]; TIPARP (BioGRID) [PMID 35439318]; TNF (BioGRID) [PMID 27545878]; TNIP2 (IntAct/BioGRID) [PMID 27609421, 30561431]; TNKS1BP1 (BioGRID) [PMID 29395067]; TNRC6A (BioGRID) [PMID 29395067]; TNRC6C (BioGRID) [PMID 29395067]; TOMM20 (IntAct/BioGRID) [PMID 29568061]; TOP3B (BioGRID) [PMID 29395067, 34709727]; TP53 (BioGRID) [PMID 32807901]; TRIM24 (BioGRID) [PMID 35803934]; TRIM27 (BioGRID) [PMID 29395067]; TRIM37 (BioGRID) [PMID 29395067, 32908313]; TRIM65 (BioGRID) [PMID 24778252]; TRIP11 (BioGRID) [PMID 29395067]; UBAP2L (BioGRID) [PMID 29395067]; UBC (BioGRID) [PMID 16196087]; UBQLN4 (IntAct/BioGRID) [PMID 16713569]; UNK (BioGRID) [PMID 29395067]; USP54 (BioGRID) [PMID 29395067]; VASP (BioGRID) [PMID 34079125]; VCP (BioGRID) [PMID 36300783]; VIM (BioGRID) [PMID 34079125]; VIRMA (BioGRID) [PMID 29507755]; XRN1 (BioGRID) [PMID 29395067].
TNRC6B interacts with YTHDF1 (BioGRID) [PMID 29395067]; YTHDF2 (BioGRID) [PMID 29395067]; YTHDF3 (BioGRID) [PMID 29395067]; ZC3H7A (BioGRID) [PMID 29395067, 30995489]; ZC3HAV1 (BioGRID) [PMID 29395067]; ZFP36 (BioGRID) [PMID 29395067]; ZFP36L1 (IntAct) [PMID 36931259]; ZRANB1 (BioGRID) [PMID 35944360]; ZYX (BioGRID) [PMID 34079125].